# Fetal Development-L2-Eye-Microglia

Organism: Homo sapiens
Source: Enrichr library Azimuth 2023
Set type: marker genes of a cell type
Resource: https://azimuth.hubmapconsortium.org/

Genes (9):
ACOT2, HLA-DPA1, KYNU, LY86, PHF5A, RP11-480C22.1, SLC9A7, TIGD4, TLR2
